# RocR / PutR – Arginine and Proline Utilization iModulon

Organism: Bacillus subtilis 168
Source: iModulonDB, dataset nicolas
Method: independent component analysis of an RNA expression compendium
Expression variance explained: 0.66%

Member genes:
- putB (BSU_03200): proline dehydrogenase (L-proline, NAD) [Amino acid transport and metabolism]
- putC (BSU_03210): 1-pyrroline-5-carboxylate dehydrogenase [Energy production and conversion]
- S144 (new_490527_490638_c): independent transcript
- rocC (BSU_37760): amino acid permease
- rocB (BSU_37770): unknown
- rocA (BSU_37780): 3-hydroxy-1-pyrroline-5-carboxylate dehydrogenase
- S1460 (new_3880559_3880739_c): intergenic region
- rocG (BSU_37790): glutamate dehydrogenase
- S1461 (new_3882015_3882097_c): 5'UTR of rocG
- rocF (BSU_40320): arginase [Amino acid transport and metabolism]
- rocE (BSU_40330): amino acid permease
- S1551 (new_4144079_4144300_c): intergenic region
- rocD (BSU_40340): ornithine transaminase [Amino acid transport and metabolism]

Regulator: [SigL  and  AhrC  and  RocR]  or  [Spo0A  and  SigA  and  CodY  and  PutR]
Function: Utilization of arginine, ornithine, citrulline and proline as carbon and energy sources
Category: Amino Acids
Overlap with the known regulon: precision 92%, recall 80%
